Organism: Mus musculus
Source: miEAA, miRTarBase mature

microRNAs (21):
mmu-miR-339-5p, mmu-miR-668-3p, mmu-miR-10a-5p, mmu-miR-466p-3p, mmu-miR-466c-3p, mmu-miR-335-3p, mmu-miR-455-3p, mmu-miR-1b-5p, mmu-miR-290a-5p, mmu-miR-466o-3p, mmu-miR-706, mmu-miR-665-3p, mmu-miR-329-3p, mmu-miR-10b-5p, mmu-miR-466i-3p, mmu-miR-1956, mmu-miR-466m-3p, mmu-miR-300-3p, mmu-miR-466b-3p, mmu-miR-292a-5p, mmu-miR-362-3p

microRNA set: Zfp354a
